H3K27ac_Mobilized CD34 Primary Cells (part 1 of 2)
Homo sapiens, Harmonizome dataset Roadmap Epigenomics Histone Modification Site Profiles

Set type: histone modification site profile
Association: gene-histone modification site profile associations by modification of histone near gene in cell or tissue
Measurement: histone DNA-binding by ChIP-seq

Genes (5399):
AACS, AAGAB, AAK1, AAMDC, AAMP, AAR2, AARS1, AARS2, AARSD1, AASDHPPT, AASS, ABCA11P, ABCA5, ABCB1, ABCB7, ABCB8, ABCC10, ABCC5, ABCD1, ABCD2, ABCD3, ABCE1, ABCF2, ABHD10, ABHD11,
ABHD12, ABHD18, ABHD4, ABHD6, ABI2, ABL2, ABRACL, ABRAXAS1, ABT1, ABTB1, ACAA2, ACAD11, ACADSB, ACAP3, ACAT2, ACBD3, ACBD4, ACCS, ACER3, ACO1, ACO2, ACOT11, ACOT13, ACOT7, ACOT8,
ACOX1, ACOX2, ACOX3, ACP3, ACP6, ACSF2, ACSL3, ACSL4, ACSM3, ACSS2, ACTA2, ACTB, ACTL6A, ACTR10, ACTR1B, ACTR2, ACTR3, ACTR3C, ACTR5, ACTR6, ACVR1, ACVR2A, ACVR2B, ACY1, ACYP1,
ACYP2, ADA, ADAM17, ADAM9, ADAMTS3, ADAMTS6, ADAMTSL4, ADAR, ADAT1, ADAT2, ADAT3, ADCK1, ADCK5, ADCY6, ADGRE1, ADGRG5, ADH5, ADI1, ADIPOR2, ADISSP, ADK, ADNP2, ADO, ADORA2A, ADPGK,
ADPRH, ADPRS, ADRB2, ADSL, AFF3, AFG1L, AFG2A, AFG2B, AFG3L1P, AFG3L2, AFMID, AGBL2, AGBL3, AGFG1, AGFG2, AGGF1, AGK, AGL, AGO3, AGO4, AGPAT4, AGTPBP1, AHCTF1, AHCYL2, AHDC1,
AHI1, AHI1-DT, AHSA1, AHSA2P, AIDA, AIFM1, AIG1, AIM2, AIMP1, AIMP2, AIP, AIRIM, AK7, AK8, AK9, AKAP1, AKAP10, AKAP11, AKAP13, AKAP7, AKAP8, AKAP9, AKIP1, AKIRIN1, AKR1B1,
AKTIP, ALAS1, ALDH1B1, ALDH4A1, ALDH5A1, ALDH6A1, ALDH9A1, ALDOA, ALG1, ALG10, ALG10B, ALG11, ALG12, ALG13, ALG14, ALG2, ALG3, ALG5, ALG6, ALG8, ALKBH1, ALKBH3, ALKBH4, ALKBH6, ALKBH7,
ALKBH8, ALMS1, ALOX12P2, AMACR, AMER1, AMFR, AMMECR1L, AMN1, AMOT, AMOTL1, AMZ2, ANAPC1, ANAPC13, ANAPC15, ANAPC4, ANAPC7, ANG, ANGEL1, ANGEL2, ANKHD1, ANKHD1-EIF4EBP3, ANKLE2, ANKMY2, ANKRD10, ANKRD13A,
ANKRD16, ANKRD17, ANKRD26, ANKRD28, ANKRD33B, ANKRD34A, ANKRD36, ANKRD36B, ANKRD39, ANKRD49, ANKS3, ANKS6, ANKZF1, ANO10, ANO6, ANXA1, ANXA11, ANXA2R, ANXA4, ANXA5, ANXA7, AOAH, AOPEP, AOX2P, AP1AR,
AP2A1, AP3B1, AP3M1, AP3M2, AP3S1, AP4E1, AP4S1, AP5M1, AP5Z1, APAF1, APBA3, APBB3, APC, APEH, APEX2, APH1B, APIP, APLF, APLP2, APMAP, APOBEC3C, APOBEC3G, APOBR, APOL1, APOO,
APOOL, APPL1, APTX, AQR, ARAF, ARAP1, ARB2A, ARCN1, AREL1, ARF4, ARFGAP1, ARFGAP2, ARFGEF1, ARFIP1, ARFIP2, ARGFXP2, ARHGAP11A, ARHGAP11B, ARHGAP12, ARHGAP21, ARHGAP23, ARHGAP26, ARHGAP31, ARHGAP33, ARHGAP4,
ARHGAP5, ARHGDIA, ARHGEF11, ARHGEF17, ARHGEF18, ARID3A, ARID3B, ARID4A, ARID4B, ARIH2, ARK2N, ARL1, ARL13B, ARL14EP, ARL15, ARL16, ARL2, ARL2-SNX15, ARL3, ARL4A, ARL5A, ARL5C, ARL6, ARL6IP6, ARMC1,
ARMC10, ARMC2, ARMC3, ARMC6, ARMCX1, ARMCX4, ARMCX5-GPRASP2, ARMH1, ARPC1A, ARPC4-TTLL3, ARRDC2, ARSA, ARSD, ARSG, ARSK, ASAH2B, ASB3, ASB6, ASB7, ASCC2, ASCC3, ASF1A, ASH1L, ASH2L, ASNS,
ASPSCR1, ASTE1, ATAD1, ATAD2B, ATAD3A, ATAD3B, ATE1, ATF2, ATF4, ATF5, ATF6, ATF6B, ATF7IP2, ATG10, ATG101, ATG12, ATG14, ATG16L2, ATG2B, ATG4B, ATG4D, ATG5, ATG9A, ATIC, ATN1,
ATOX1, ATP10D, ATP11C, ATP1A1-AS1, ATP1B3, ATP23, ATP2B4, ATP5F1D, ATP5MC1, ATP5ME, ATP5MK, ATP5PD, ATP5PF, ATP5PO, ATP6AP1, ATP6AP2, ATP6V0B, ATP6V0D1, ATP6V1A, ATP6V1C1, ATP6V1E1, ATP8A1, ATP8B3, ATP9B, ATPAF2,
ATPSCKMT, ATR, ATRAID, ATRIP, ATRN, ATXN1, ATXN1L, ATXN7L1, ATXN7L2, AUH, AUP1, AURKA, AURKAIP1, AURKB, AUTS2, AVEN, AVPI1, AXDND1, AXIN1, AZI2, AZIN1, B3GALNT2, B3GALT4, B3GNT1, B4GALT1,
B4GALT5, B4GALT6, B9D1, B9D2, BABAM1, BABAM2, BACH2, BAD, BAG2, BAG3, BAG5, BAHD1, BANF1, BANK1, BAP1, BATF, BAX, BBIP1, BBLN, BBOF1, BBS10, BBS12, BBS2, BBS4, BBS5,
BBS7, BBS9, BCAP29, BCAS2, BCAS3, BCAT2, BCDIN3D, BCKDHA, BCKDHB, BCL10, BCL11A, BCL2L12, BCL3, BCLAF1, BCS1L, BDH2, BDNF-AS, BEND4, BEND5, BEX2, BICD1, BICRAL, BIN3, BIRC2, BLCAP,
BLM, BLOC1S1, BLOC1S1-RDH5, BLOC1S2, BLOC1S3, BLOC1S5, BLOC1S5-TXNDC5, BLOC1S6, BLTP2, BLTP3A, BLVRA, BLZF1, BMF, BMP1, BMPR1A, BMS1, BMS1P4, BNIP1, BNIP3L, BOD1, BOD1L1, BOLA1, BORA, BORCS5, BORCS7,
BORCS7-ASMT, BPGM, BPHL, BPNT1, BPNT2, BRAF, BRCA1, BRCA2, BRCC3, BRD10, BRD4, BRD8, BRD9, BRF2, BRIP1, BRIX1, BRMS1, BRMS1L, BROX, BRPF1, BRPF3, BST2, BTAF1, BTBD10, BTBD19,
BTBD7, BTBD8, BTBD9, BTF3L4, BTN2A1, BTN2A2, BTN2A3P, BTN3A1, BTN3A2, BTN3A3, BTRC, BUB3, BUD23, BUD31, C10orf95, C11orf24, C11orf71, C12orf43, C12orf60, C14orf93, C15orf62, C16orf46, C16orf86, C18ORF21, C18orf32,
C19orf12, C19orf25, C19orf38, C19orf44, C19orf47, C19orf73, C1D, C1GALT1, C1GALT1C1, C1orf174, C1orf216, C1orf220, C1orf53, C1orf74, C1RL-AS1, C20orf96, C21orf91, C22orf23, C2CD3, C2orf42, C2orf68, C2orf76, C3AR1, C3orf62, C4orf33,
C5orf22, C5orf34, C6orf120, C6orf52, C6orf89, C7orf25, C8orf33, C9orf40, C9orf72, CA11, CA5B, CABLES1, CABLES2, CACFD1, CACTIN, CACTIN-AS1, CACYBP, CAGE1, CALCOCO2, CALM3, CALR3, CALU, CAMK1D, CAMK2D, CAMKMT,
CAMLG, CAMSAP1, CAMTA1, CAMTA2, CANX, CAPG, CAPN10, CAPNS1, CARD16, CARD19, CARF, CARINH, CARS1, CARS2, CASC2, CASC3, CASD1, CASP6, CASP8AP2, CASS4, CAST, CATSPERE, CATSPERG, CBFA2T2, CBFB,
CBL, CBR4, CBX2, CBX3, CBX7, CBY1, CBY3, CC2D1B, CCDC102B, CCDC107, CCDC122, CCDC124, CCDC126, CCDC13, CCDC134, CCDC138, CCDC146, CCDC15, CCDC150, CCDC169, CCDC169-SOHLH2, CCDC171, CCDC174, CCDC18, CCDC180,
CCDC186, CCDC191, CCDC22, CCDC25, CCDC28B, CCDC32, CCDC34, CCDC38, CCDC40, CCDC43, CCDC51, CCDC57, CCDC62, CCDC82, CCDC83, CCDC87, CCDC93, CCNA2, CCNB2, CCND3, CCNG1, CCNQ, CCNT2, CCNYL1, CCR7,
CCRL2, CCS, CCSER2, CCT2, CCT5, CCT6A2P, CCT6B, CD19, CD22, CD274, CD28, CD2BP2, CD300LF, CD33, CD37, CD48, CD55, CD58, CD59, CD63, CD79A, CD99L2, CD99P1, CDAN1, CDC123,
CDC14A, CDC20, CDC25A, CDC25B, CDC27, CDC37, CDC37L1, CDC42BPG, CDC50A, CDC5L, CDC73, CDCA2, CDCA5, CDCA8, CDHR2, CDIN1, CDIPT, CDK1, CDK11A, CDK11B, CDK16, CDK19, CDK2, CDK4, CDK5RAP1,
CDK5RAP3, CDK7, CDK8, CDKAL1, CDKL3, CDKL5, CDKN2AIP, CDKN3, CDON, CDPF1, CDV3, CEACAM21, CEACAM4, CEBPG, CEBPZ, CENATAC, CENPBD1P, CENPC, CENPF, CENPH, CENPK, CENPM, CENPN, CENPO, CENPP,
CENPQ, CEP104, CEP112, CEP120, CEP131, CEP135, CEP152, CEP162, CEP164, CEP19, CEP192, CEP250, CEP290, CEP41, CEP57L1, CEP63, CEP68, CEP70, CEP72, CEP76, CEP78, CEP83, CEP89, CEPT1, CERCAM,
CERS5, CERT1, CES2, CETN3, CETN4P, CFAP184, CFAP206, CFAP20DC, CFAP210, CFAP251, CFAP263, CFAP298, CFAP36, CFAP410, CFAP418, CFAP43, CFAP53, CFAP57, CFAP68, CFAP69, CFAP70, CFAP97, CFD, CFDP1, CFH,
CFL1, CFLAR-AS1, CGGBP1, CHAMP1, CHCHD1, CHCHD10, CHCHD2, CHCHD3, CHCHD4, CHCHD5, CHCHD7, CHD1, CHEK1, CHERP, CHFR, CHIC1, CHKA, CHKB, CHKB-CPT1B, CHLSN, CHM, CHMP1A, CHMP1B, CHMP2A, CHMP2B,
CHMP4C, CHMP6, CHMP7, CHPF, CHPT1, CHRNA5, CHST2, CHST3, CHSY1, CHTF18, CHTF8, CHTOP, CHUK, CHURC1, CHURC1-FNTB, CIAO2B, CIAO3, CIAPIN1, CIB1, CIDECP1, CILK1, CIMAP3, CINP, CIP2A, CIPC,
CIT, CITED2, CKAP2, CKAP4, CKS1B, CLASP1, CLASP2, CLCC1, CLCN5, CLCN7, CLDN15, CLGN, CLHC1, CLIP2, CLIP4, CLK2, CLN6, CLN8, CLNK, CLOCK, CLP1, CLPB, CLPTM1L, CLSTN1, CLTC,
CLTCL1, CLYBL, CMAHP, CMC2, CMC4, CMPK1, CMPK2, CMSS1, CMTM6, CMTM7, CNDP2, CNIH1, CNKSR3, CNNM2, CNNM3, CNOT6L, CNP, CNPY2, CNPY4, CNTF, CNTLN, CNTRL, COA1, COA4, COA5,
COA6, COA7, COBLL1, COG1, COG7, COG8, COIL, COLGALT1, COMMD1, COMMD10, COMMD4, COMMD6, COMMD8, COPA, COPB1, COPE, COPG1, COPG2, COPS2, COPS4, COPS7A, COPS7B, COPS8, COPS9, COPZ1,
COQ10A, COQ10B, COQ2, COQ3, COQ4, COQ5, COQ7, COQ8A, COQ9, CORO1B, CORO2A, COX10, COX11, COX16, COX17, COX20, COX5B, COX6A1, COX7A1, COX7A2, COX7A2L, COX8A, COXFA4, CPA3, CPAP,
CPEB2, CPEB4, CPLANE1, CPLANE2, CPQ, CPSF1, CPSF2, CPSF3, CPT2, CPXM1, CRACR2A, CRCP, CREB1, CREB3, CREBBP, CRELD1, CRELD2, CREM, CRIPT, CRISPLD1, CRLS1, CRNDE, CRPPA, CRTAP, CRTC1,
CRTC3, CRY1, CRYGD, CRYL1, CRYZ, CRYZL1, CS, CSAG1, CSE1L, CSF2RB, CSF3R, CSNK1G1, CSNK2A2, CST3, CSTB, CSTF1, CSTF2, CSTF2T, CSTPP1, CTBS, CTCFL, CTDNEP1, CTDP1, CTDSP1, CTDSPL,
CTDSPL2, CTH, CTNNA1, CTNNBL1, CTNS, CTSC, CTSO, CTTN, CTU1, CTU2, CUL3, CUL4A, CUL7, CUL9, CUTC, CWC25, CWF19L2, CXCL3, CXorf38, CXorf58, CYB561, CYB5B, CYB5D1, CYB5D2, CYB5R1,
CYB5R3, CYB5R5, CYBA, CYCS, CYLD, CYP1B1, CYP3A5, CYP4V2, CYP51A1, CYRIB, CYSTM1, CYTH2, CYTH3, CYTH4, CYTOR, D2HGDH, DAAM1, DAB2, DACT1, DAGLB, DAP, DAP3, DAPP1, DBF4, DBI,
DBIL5P, DBR1, DBT, DCAF1, DCAF10, DCAF13, DCAF17, DCAF6, DCAKD, DCBLD2, DCDC1, DCLRE1B, DCP1A, DCP1B, DCP2, DCPH1, DCPS, DCTD, DCTN1, DCTN2, DCTN3, DCTN5, DCTPP1, DCUN1D5, DDB1,
DDHD2, DDIT4, DDO, DDX10, DDX11L2, DDX12P, DDX20, DDX21, DDX23, DDX24, DDX27, DDX31, DDX49, DDX50, DDX51, DDX52, DDX54, DDX55, DDX59, DDX6, DDX60, DDX60L, DEAF1, DECR1, DEDD,
DEGS1, DELE1, DEMA1, DENND1B, DENND1C, DENND2B, DENND3, DENND4A, DENND5B, DENND6B, DENR, DEPDC1, DEPDC5, DEPTOR, DERA, DERL3, DESI1, DFFB, DGAT2, DGCR6L, DGKE, DGUOK, DHDDS, DHFR, DHRS13,
DHRS4, DHRS4L1, DHRS7, DHRS7B, DHTKD1, DHX15, DHX35, DHX36, DHX37, DHX57, DHX58, DHX8, DICER1, DICER1-AS1, DIMT1, DIP2A, DIPK1A, DIS3, DIS3L2, DISP1, DKC1, DLAT, DLEU1, DLEU2, DLG1,
DLG4, DLST, DMAC1, DMAC2, DMAC2L, DMAP1, DMTF1, DMXL2, DNAAF19, DNAAF3, DNAAF4-CCPG1, DNAAF5, DNAAF8, DNAAF9, DNAH14, DNAH3, DNAH6, DNAH7, DNAI3, DNAI4, DNAI7, DNAJA3, DNAJB2, DNAJB4, DNAJB5,
DNAJC1, DNAJC10, DNAJC14, DNAJC17, DNAJC18, DNAJC19, DNAJC21, DNAJC24, DNAJC25, DNAJC25-GNG10, DNAJC27, DNAJC27-AS1, DNAJC28, DNAJC3, DNAJC30, DNAL1, DNAL4, DNASE1L1, DNTT, DNTTIP1, DOCK2, DOCK4, DOLK, DONSON, DOT1L,
DPCD, DPF2, DPH3, DPH5, DPH6, DPM1, DPP3, DPP9, DPY19L2, DPY19L2P2, DPY19L3, DPY19L4, DPY30, DPYD, DRAM1, DRAM2, DRC10, DRC2, DRC4, DRC8, DRC9, DRG1, DRG2, DROSHA, DSCC1,
DSN1, DSTYK, DTD2, DTL, DTNB, DTNBP1, DTWD1, DTWD2, DTX3, DTX3L, DTYMK, DUS1L, DUS2, DUS4L, DUSP10, DUSP11, DUSP16, DUSP18, DUSP21, DUSP23, DUSP3, DUSP6, DUT, DVL3, DYNC1LI1,
DYNC1LI2, DYNC2H1, DYNC2I1, DYNC2I2, DYNLRB1, DYNLRB2, DYNLT2, DYNLT2B, DYNLT3, DYRK2, DYRK3, DZIP3, E2F1, E2F5, E2F6, E2F7, EAF1, EAF2, EARS2, EBNA1BP2, EBP, ECH1, ECHDC1, ECHS1, ECI2,
EDARADD, EDEM3, EDF1, EEA1, EEF1A1, EEF1AKMT1, EEF1B2, EEF1E1, EEF1E1-BLOC1S5, EEF1G, EEF2, EEFSEC, EEIG1, EEPD1, EFCAB11, EFCAB13, EFCAB14, EFCAB6, EFCAB7, EFHC1, EFHC2, EFL1, EFR3A, EFTUD2, EGF,
EGFEM1P, EGOT, EHD1, EHD2, EHD4, EHHADH, EID1, EIF1AD, EIF1AX, EIF1B, EIF2AK2, EIF2AK3, EIF2AK4, EIF2B1, EIF2B2, EIF2S3, EIF3D, EIF3F, EIF3H, EIF3I, EIF3J, EIF3K, EIF3L, EIF3M, EIF4B,
EIF4E2, EIF4ENIF1, EIF5B, ELAVL1, ELMO2, ELMOD2, ELMOD3, ELOB, ELOC, ELOF1, ELOVL1, ELOVL7, ELP1, ELP2, ELP3, ELP4, ELP5, EMB, EMC10, EMC3, EMC4, EMC7, EMC9, EMD, EME2,
EMG1, EML4, EMP1, EMSY, ENDOG, ENDOV, ENGASE, ENKD1, ENO4, ENOX2, ENPP4, ENTPD4, ENTPD5, ENTPD6, ENTPD7, ENTR1, ENTREP3, ENY2, EOGT, EOLA1, EP300, EP400, EPC2, EPG5, EPM2A,
EPM2AIP1, EPS15L1, ERAL1, ERAP2, ERBIN, ERC1, ERCC1, ERCC2, ERCC3, ERCC4, ERCC5, ERCC6, ERCC6L, ERCC6L2-AS1, ERCC8, ERG28, ERGIC2, ERGIC3, ERH, ERICH1, ERICH6, ERLEC1, ERMAP, ERMARD, ERN1,
ERVK13-1, ESCO1, ESD, ESF1, ESPL1, ESR2, ESS2, ESYT1, ETAA1, ETF1, ETFA, ETV1, ETV3, ETV5, EVA1B, EVA1C, EVI2B, EWSR1, EXD2, EXO1, EXO5, EXOC1, EXOC2, EXOC3, EXOC3-AS1,
EXOC5, EXOC6B, EXOC7, EXOSC1, EXOSC4, EXOSC5, EXOSC9, EXPH5, EXTL3, EZH1, FAABTP, FAAP100, FAAP24, FADS2, FAF1, FAF2, FAH, FAHD1, FAHD2A, FAIM, FAM110A, FAM114A2, FAM120B, FAM120C, FAM124B,
FAM133A, FAM135A, FAM13A, FAM151B, FAM156A, FAM161A, FAM161B, FAM162A, FAM168A, FAM168B, FAM174A, FAM185A, FAM204A, FAM216A, FAM222B, FAM227B, FAM229B, FAM234A, FAM241A, FAM30A, FAM3A, FAM3C, FAM50A, FAM50B, FAM66B,
FAM76A, FAM86C1P, FAM86DP, FAM86EP, FAM86HP, FAM89B, FAM8A1, FAN1, FANCC, FANCD2, FANCF, FANCG, FANCL, FAR1, FARP2, FARS2, FARSB, FASN, FASTK, FASTKD2, FASTKD3, FBF1, FBH1, FBN1, FBXL12,
FBXL17, FBXL18, FBXL3, FBXL8, FBXL9P, FBXO17, FBXO22, FBXO3, FBXO30, FBXO31, FBXO38, FBXO4, FBXO42, FBXO46, FBXO48, FBXO8, FBXW2, FCF1, FCHO2, FCHSD2, FCSK, FDX1, FDX2, FDXACB1, FECH,
FEM1A, FEN1, FER1L6-AS1, FERMT3, FERRY3, FES, FGD2, FGF14-IT1, FGFR1OP2, FGGY, FGL2, FH, FHIP1B, FHIP2B, FHIT, FIG4, FIGNL1, FIRRM, FIZ1, FKBP4, FKBP8, FKRP, FKTN, FLACC1, FLCN,
FLJ30679, FLVCR1, FLVCR1-DT, FLYWCH1, FLYWCH2, FMC1, FMO4, FMO5, FN3KRP, FNBP1, FNBP1L, FNBP4, FNDC3A, FNDC3B, FNIP2, FNTB, FOSL1, FOSL2, FOXN2, FOXO1, FOXO4, FOXRED1, FOXRED2, FRA10AC1, FRAT1,
FRAT2, FRG1, FRG1BP, FRMD6-AS1, FRS2, FSD1L, FSIP1, FTCDNL1, FTH1, FTL, FTO, FUBP1, FUBP3, FUNDC1, FUT4, FUT7, FUZ, FXR2, FXYD2, FXYD5, FYCO1, FYN, FZD1, G3BP2, G6PD,
GAA, GAB1, GABARAPL1, GABARAPL2, GABPB2, GALE, GALK2, GALNT10, GALNT11, GALNT2, GALNT4, GAN, GANC, GAPVD1, GARIN5A, GARRE1, GARS1, GART, GAS2L1, GATA1, GATAD1, GATAD2A, GATB, GATD1, GBF1,
GBP4, GCA, GCC2, GCFC2, GCK, GCLC, GCLM, GCNT2, GCSAM, GCSAML, GCSH, GDA, GDAP2, GDI2, GDPGP1, GEMIN4, GEMIN6, GEMIN8, GEN1, GET1, GET4, GFM1, GFM2, GFOD2, GFPT1,
GFUS, GGCT, GGCX, GGH, GGPS1, GID4, GIGYF1, GIMAP1, GIMAP1-GIMAP5, GIMAP2, GIN1, GINM1, GINS3, GIPC1, GK, GLA, GLB1, GLB1L, GLCCI1, GLCE, GLG1, GLI4, GLMN, GLMP, GLO1,
GLOD4, GLRX, GLRX3, GLRX5, GLT8D1, GLTP, GLYR1, GM2A, GMCL1, GMDS, GMEB1, GMFB, GMFG, GMPPA, GMPPB, GMPR2, GNA13, GNAI1, GNAI3, GNAQ, GNB1L, GNB4, GNG11, GNG2, GNG3,
GNG5, GNG7, GNL3L, GNPDA1, GNPDA2, GNPTG, GNRHR2, GNS, GOLGA1, GOLGA2, GOLGA3, GOLGA7, GOLGA8B, GOLM2, GOLPH3L, GOLT1B, GON7, GOPC, GORAB, GORASP1, GOSR1, GOSR2, GOT1, GPALPP1, GPAM,
GPAT3, GPAT4, GPATCH1, GPATCH2, GPATCH3, GPATCH4, GPATCH8, GPBP1L1, GPKOW, GPN1, GPN2, GPR135, GPR137, GPR155, GPR174, GPR18, GPR183, GPS1, GPS2, GPT2, GPX1, GRAMD1A, GRHPR, GRIPAP1, GRK3,
GRK4, GRPEL2, GRSF1, GRWD1, GSAP, GSK3B, GSR, GSS, GSTA4, GSTCD, GSTK1, GSTM1, GSTM2, GSTM4, GSTO2, GSTP1, GSTT1, GSTZ1, GTF2B, GTF2E1, GTF2E2, GTF2F1, GTF2F2, GTF2H3, GTF2H5,
GTF3C2, GTF3C4, GTF3C5, GTF3C6, GTPBP10, GTPBP8, GTSE1, GTSE1-DT, GTSF1, GUCY1B1, GUK1, GUSB, GUSBP1, GUSBP4, GXYLT1, GYG1, GYS1, H2AC16, H2AC17, H2AC20, H2AC25, H2AC8, H2AZ2, H2BC12, H2BC17,
H2BC18, H2BC21, H2BC26, H2BC3, H2BC5, H2BC6, H2BC8, H2BC9, H3C11, H3C2, H4C1, H4C11, H4C3, H4C5, H4C8, H6PD, HACD1, HACL1, HADH, HADHA, HADHB, HAGH, HARS1, HARS2, HASPIN,
HAUS4, HAUS7, HAVCR2, HBP1, HCCS, HCFC1R1, HCFC2, HCG11, HCG25, HCLS1, HCST, HDAC1, HDAC11, HDAC5, HDAC8, HDDC3, HDGFL2, HDHD2, HDIP1, HDX, HEATR1, HEATR5A, HEATR6, HEBP1, HEBP2,
HECA, HECTD1, HECTD2, HECTD4, HELB, HELLS, HELQ, HELZ, HELZ2, HEMK1, HEMK2, HENMT1, HERC3, HERC5, HERPUD1, HERPUD2, HES4, HEXA, HEXA-AS1, HEXIM2, HFE, HFM1, HGS, HIBADH, HIBCH,
HIGD1A, HIGD2B, HIKESHI, HILPDA, HINT2, HIP1, HIVEP2, HJURP, HLA-DQA1, HLA-DRB5, HLA-H, HLA-L, HLCS, HLF, HMBOX1, HMCES, HMG20A, HMG20B, HMGB2, HMGCL, HMGCR, HMGCS1, HMGN2, HMGN4, HMGXB3,
HMGXB4, HMOX2, HNRNPA1, HNRNPA1L2, HNRNPA1P10, HNRNPA2B1, HNRNPH2, HNRNPLL, HNRNPUL2, HNRNPUL2-BSCL2, HOMER1, HOOK2, HOOK3, HP1BP3, HPGD, HPRT1, HPS1, HPS5, HRH4, HS1BP3, HS2ST1, HS3ST3B1, HSBP1, HSBP1L1, HSCB,
HSD17B10, HSD17B11, HSD17B14, HSD17B7, HSD17B7P2, HSDL2, HSF2, HSH2D, HSP90B1, HSPA13, HSPA14, HSPA4, HSPBP1, HSPD1, HSPE1, HSPE1-MOB4, HSPH1, HTR1F, HTR7P1, HTRA2, HUS1, HYAL3, HYCC1, HYCC2, HYI,
HYPK, IAH1, IARS1, IBTK, ICA1L, ICAM1, ICE1, ID1, ID2, IDE, IDH3B, IDH3G, IDI1, IDNK, IDUA, IER3IP1, IFI27L1, IFI44L, IFI6, IFIH1, IFIT1, IFIT5, IFITM3, IFNAR1, IFNGR1,
IFRD1, IFT172, IFT20, IFT22, IFT25, IFT27, IFT38, IFT43, IFT52, IFT56, IFT57, IFT70A, IFT70B, IFT74, IFT81, IFT88, IGBP1, IGF1R, IGHMBP2, IGSF8, IK, IKBIP, IKZF3, IKZF5, IL10RB,
IL12A, IL12RB2, IL15, IL17RC, IL18, IL18RAP, IL32, IL3RA, IL4R, IL5RA, IL6ST, IL7, ILF2, IMMP1L, IMMP2L, IMPA1, IMPA2, INAFM1, ING3, ING4, ING5, INHBE, INIP, INO80, INO80C,
INPP4A, INPP5F, INPP5K, INPPL1, INSR, INTS10, INTS12, INTS13, INTS15, INTS4, INTS5, INTS6, INTS7, INTS9, INTU, INVS, IP6K1, IPO4, IPO8, IPPK, IQCB1, IQCC, IQCH, IQGAP1, IRAG1-AS1,
IRAK1, IRAK1BP1, IRAK4, IRF2, IRF2BP1, IRF7, IRGQ, IRS2, ISCA1, ISCA2, ISG15, ISOC2, IST1, ISY1, ISY1-RAB43, ITGAL, ITGAM, ITGB1, ITGB1BP1, ITGB3BP, ITGB8, ITPKB, ITPR2, ITPR3, ITSN1,
IWS1, JADE2, JAG1, JAK1, JAK3, JAML, JKAMP, JMJD1C, JMJD4, JMJD6, JMY, JOSD2, JPT2, JPX, JRK, JUND, KAT2B, KAT5, KAT6B, KAT7, KATNA1, KATNAL2, KATNB1, KATNIP, KAZALD1,
KBTBD3, KBTBD6, KBTBD7, KBTBD8, KCMF1, KCNAB2, KCND1, KCNQ1OT1, KCTD11, KCTD13, KCTD18, KCTD2, KCTD20, KCTD21, KCTD5, KDELR2, KDM1B, KDM2A, KDM5C, KDM6A, KDM6B, KDSR, KEL, KHDC1, KHDRBS1,
KIAA0232, KIAA0319L, KIAA0513, KIAA0586, KIAA0825, KIAA0930, KIAA1143, KIAA1191, KIAA1328, KIAA1549, KIAA1586, KIDINS220, KIF11, KIF13A, KIF13B, KIF14, KIF15, KIF16B, KIF18A, KIF1B, KIF20A, KIF20B, KIF23, KIF27, KIF2C,
KIF3B, KIF7, KIF9, KIFAP3, KIFBP, KLC1, KLC4, KLHDC1, KLHDC10, KLHDC2, KLHDC3, KLHDC4, KLHDC9, KLHL12, KLHL18, KLHL2, KLHL22, KLHL26, KLHL3, KLHL32, KLHL36, KLHL42, KLHL5, KLHL7, KLHL8,
KLHL9, KLRG1, KMO, KMT2E, KMT5A, KMT5B, KMT5C, KNL1, KNOP1, KNTC1, KPNA4, KPNA6, KRABD4, KRAS, KRI1, KRTAP16-1, KTN1, KYAT3, L2HGDH, L3HYPDH, L3MBTL2, LACC1, LACTB, LAGE3, LAIR1,
LAMB1, LAMB2, LAMC1, LAMP1, LAMTOR2, LAMTOR4, LANCL1, LAP3, LARP1B, LARP7, LARS1, LARS2, LATS2, LCA5, LCK, LCLAT1, LCMT1, LCN2, LCOR, LCP1, LDHB, LDHC, LDLRAD4, LENG1, LENG9,
LETM1, LETMD1, LGALS8-AS1, LHPP, LIAS, LIG1, LIG4, LIMA1, LIMD1, LIMD2, LIMS1, LIN52, LIN54, LIN7C, LINC00115, LINC00200, LINC00235, LINC00240, LINC00265, LINC00471, LINC00526, LINC00652, LINC01194, LINC01465, LINC02694,
LIPA, LIPT1, LIPT2, LLPH, LMAN2L, LMBR1, LMBR1L, LMBRD1, LMBRD2, LMF2, LMNTD2, LNP1, LNPEP, LNPK, LOC100128164, LOC100128398, LOC100129361, LOC100129518, LOC100129917, LOC100130451, LOC100130950, LOC100130987, LOC100132352, LOC100133091, LOC100133315,
LOC100134368, LOC100240735, LOC100268168, LOC100270804, LOC100272217, LOC100287015, LOC100287042, LOC100287944, LOC100288069, LOC100288842, LOC100288846, LOC100289361, LOC100289495, LOC100289511, LOC100294362, LOC100499484, LOC100499489, LOC100505666, LOC100506023, LOC100506207, LOC100506314, LOC100507053, LOC100507250, LOC100507462, LOC100507501,
LOC100507564, LOC100630918, LOC148413, LOC150776, LOC220729, LOC257396, LOC283335, LOC283922, LOC339803, LOC339807, LOC339874, LOC344967, LOC389705, LOC391322, LOC439994, LOC440028, LOC440700, LOC441242, LOC554206, LOC554223, LOC642846, LOC642852, LOC643339, LOC643733, LOC643770,
LOC644656, LOC645434, LOC645513, LOC646626, LOC646762, LOC647323, LOC648691, LOC648987, LOC728024, LOC728730, LOC728743, LOC729506, LOC730101, LOC730102, LOH12CR2, LONRF1, LOXL3, LPAR5, LPCAT1, LPCAT3, LPCAT4, LPP, LPP-AS2, LRATD2, LRIF1,
LRIG2, LRP10, LRP12, LRP6, LRRC1, LRRC14, LRRC23, LRRC28, LRRC34, LRRC46, LRRC47, LRRC49, LRRC4C, LRRC57, LRRC61, LRRC8B, LRRC8C, LRRCC1, LRWD1, LSG1, LSM10, LSM14B, LSM6, LSM7, LSR,
LSS, LTA4H, LTAP1, LTBP3, LTBR, LTV1, LUZP1, LY96, LYPLAL1, LYRM4, LYRM7, LYRM9, LYSET, LYSMD1, LYSMD3, LYSMD4, LYST, LZIC, LZTFL1, LZTR1, M6PR, MACIR, MACROD1, MAD1L1, MADD,
MAGEA12, MAGEF1, MAGEH1, MAGI2-AS3, MAGI3, MAGOH, MAIP1, MAK, MAK16, MALSU1, MALT1, MAML3, MAN1A1, MAN1A2, MAN1B1, MAN2C1, MANEA, MANF, MAP1LC3B2, MAP2K1, MAP2K5, MAP2K7, MAP3K10, MAP3K11, MAP3K13,
MAP3K14, MAP3K3, MAP3K4, MAP3K7, MAP4, MAP4K2, MAP4K3, MAP9, MAPK1IP1L, MAPK3, MAPK9, MAPKAPK5, MAPKAPK5-AS1, MAPRE1, MARCHF2, MARCHF5, MARCHF6, MARCHF7, MARF1, MASTL, MAT2A, MATR3, MAU2, MAVS, MBD1,
MBD2, MBD5, MBLAC2, MBNL1, MBOAT1, MBOAT2, MBOAT7, MBTD1, MBTPS1, MBTPS2, MCCC1, MCCC2, MCFD2, MCM3, MCM3AP, MCM4, MCM5, MCM6, MCM8, MCMBP, MCPH1, MCRIP1, MCRS1, MCTS2, MCU,
MCUR1, MDH1, MDH2, MDM2, MDN1, ME2, MEA1, MEAF6, MEAK7, MECR, MED10, MED11, MED14, MED16, MED18, MED19, MED28, MED29, MED30, MED6, MED7, MED8, MEF2A, MEGF8, MEMO1,
MERTK, METAP1, METAP2, METTL1, METTL13, METTL15, METTL18, METTL21A, METTL23, METTL25, METTL25B, METTL26, METTL2A, METTL2B, METTL3, METTL6, MEX3B, MFAP3, MFGE8, MFSD1, MFSD12, MFSD6, MFSD8, MGAT2, MGST2,
MIA2, MIA3, MIB1, MIB2, MICOS10, MICOS10-NBL1, MICU3, MIEN1, MIER1, MIER3, MIF4GD, MIGA1, MIGA2, MIMS1, MINDY2, MINDY4, MINK1, MIPEP, MIPOL1, MIR10A, MIR1181, MIR1204, MIR1207, MIR1249, MIR1284,
MIR1307, MIR145, MIR146B, MIR148B, MIR1538, MIR1539, MIR155, MIR155HG, MIR16-2, MIR210, MIR2110, MIR3136, MIR3142, MIR3153, MIR3178, MIR3184, MIR3188, MIR3193, MIR320A, MIR320C1, MIR330, MIR340, MIR3615, MIR3619, MIR3652,
MIR3655, MIR3661, MIR3665, MIR3667HG, MIR3714, MIR3928, MIR3936HG, MIR423, MIR4308, MIR4449, MIR4453, MIR4453HG, MIR4479, MIR4482, MIR4513, MIR4521, MIR4523, MIR4651, MIR4659A, MIR4659B, MIR4665, MIR4706, MIR4707, MIR4733, MIR4741,
MIR4748, MIR4754, MIR4767, MIR4781, MIR4784, MIR564, MIR611, MIR626, MIR628, MIR636, MIR639, MIR648, MIR718, MIR93, MIR933, MIRLET7I, MIS12, MIS18A, MKKS, MKNK1, MLC1, MLF2, MLH1, MLH3, MLKL,
MLLT11, MLYCD, MMAA, MMAB, MMACHC, MMGT1, MMS19, MMUT, MN1, MNAT1, MNMIP1, MNT, MOAP1, MOB1A, MOB4, MOCS2, MOCS3, MOK, MON1A, MON1B, MORN1, MORN2, MORN5, MOSMO, MOSPD2,
MOSPD3, MPC1, MPC2, MPHOSPH6, MPI, MPND, MPPE1, MPV17, MPV17L2, MPZL3, MRE11, MRGBP, MRI1, MRM1, MRM2, MRM3, MRNIP, MROH8, MRPL11, MRPL12, MRPL13, MRPL14, MRPL15, MRPL17, MRPL18,
MRPL19, MRPL2, MRPL20, MRPL21, MRPL23-AS1, MRPL24, MRPL28, MRPL3, MRPL32, MRPL33, MRPL35, MRPL37, MRPL38, MRPL39, MRPL4, MRPL43, MRPL45, MRPL46, MRPL47, MRPL49, MRPL50, MRPL52, MRPL55, MRPL58, MRPL9,
MRPS11, MRPS12, MRPS14, MRPS15, MRPS17, MRPS18A, MRPS18C, MRPS21, MRPS22, MRPS23, MRPS24, MRPS26, MRPS27, MRPS35, MRPS5, MRPS7, MRPS9, MRRF, MRTFA, MRTFB, MSANTD2, MSANTD3, MSANTD4, MSH2, MSH3
